GO term: substance P receptor activity
Species: Mus musculus
Database: Gene Ontology annotations
Description: Combining with substance P, the peptide Arg-Pro-Lys-Pro-Gln-Gln-Phe-Phe-Gly-Leu-Met, to initiate a change in cell activity.
Identifier: GO:0016496
Parent terms: is a tachykinin receptor activity
Aspect: molecular function
Evidence codes: IBA biological aspect of ancestor; IEA electronic annotation; ISO sequence orthology

Genes annotated directly (1):
- Tacr1 (tachykinin receptor 1): enables, IBA; ISO; IEA
